Organism: Homo sapiens
Source: Rat Genome Database disease ontology annotations
Evidence codes: IAGP association of genotype and phenotype

Genes annotated directly (1):
- CTBP1 (C-terminal binding protein 1): IAGP from ClinVar; IAGP from OMIM; IAGP from ClinVar PMID:25741868; 1 more

Disease: HYPOTONIA, ATAXIA, DEVELOPMENTAL DELAY, AND TOOTH ENAMEL DEFECT SYNDROME
Identifier: DOID:9009147
Synonyms: CTBP1-RELATED CONDITION; HADDTS
Parent terms: is a syndrome; is a Ataxia; is a Muscle Hypotonia; is a Developmental Disabilities; is a Tooth Abnormalities
